Transcription factor: Gabpa (GA repeat binding protein, alpha) (part 3 of 3)
Species: Mus musculus
Database: UniBind robust binding sites
Method: ChIP-seq peaks with a well-placed motif match, within 1000 bases of a transcription start site; from most of the collection's experiments

Genes with a site, most supported first, continued:
Mad2l2 Fbxo6 Mtor Exosc10 Pgd Ube4b Lzic Nmnat1 Pik3cd ENSMUSG00000084807 Gm13065 H6pd Park7 Per3 Vamp3 Dnajc11 Klhl21 Gm9768 Zbtb48 Nol9 Tas1r1 Acot7 Icmt Kcnab2 A430005L14Rik
Dffb Cep104 Lrrc47 Wrap73 Tprg1l Rer1 Morn1 Ski Faap20 Nadk Slc35e2 Cdk11b Gm16023 Mib2 Ssu72 Tmem240 1500002C15Rik Atad3a Atad3aos Mrpl20 Ccnl2 Aurkaip1 Ints11 Cptp Acap3
Pusl1 Ube2j2 Gm16008 Noc2l Fam133b Gm43017 Gatad1 Krit1 Ankib1 Cdk14 Cldn12 Dbf4 Slc25a40 Crot ENSMUSG00000099209 Gm37153 Dmtf1 Gm29254 Phtf2 Tmem60 Rsbn1l A630072M18Rik Ptpn12 Gm43215 Fgl2
Fam185a Ccdc146 Armc10 Fbxl13 Pmpcb Orc5 6030443J06Rik 5031425E22Rik Srpk2 Tomm7 Abcb8 Fastk Tmub1 ENSMUSG00000105858 Agap3 ENSMUSG00000104190 Asb10 Abcf2 Chpf2 Mir671 Rheb Prkag2 2900005J15Rik Galnt11 ENSMUSG00000054116
1700096K18Rik Paxip1 Insig1 Gm26608 Rbm33 Nom1 Ube3c Dnajb6 ENSMUSG00000053121 Tyms Slc35f6 Mir5625 Cenpa Agbl5 Ost4 Abhd1 Mpv17 ENSMUSG00000101678 Gtf3c2 Eif2b4 Snx17 Zfp513 Ppm1g Ift172 Zfp512
ENSMUSG00000106950 Slc4a1ap Supt7l AI839979 Mrpl33 Rbks Babam2 ENSMUSG00000088514 Fosl2 Gm43852 Pisd Prr14l Ctbp1 Uvssa Fam53a ENSMUSG00000097271 Slbp ENSMUSG00000106834 Tmem129 Tacc3 Poln Haus3 Rnf4 Tnip2 Sh3bp2
Slc75a1 Nop14 Grk4 Rgs12 Trmt44 Acox3 Sh3tc1 Tada2b Cfap184 D5Ertd579e Bloc1s4 Gm43701 Mrfap1 Man2b2 Stx18 Zbtb49 Lyar Tmem128 Slc2a9 Wdr1 Zfp518b Bod1l Lap3 Med28 Ncapg
1600023N17Rik Lcorl ENSMUSG00000105459 ENSMUSG00000029089 Dhx15 9230114K14Rik Sepsecs Anapc4 Smim20 Gm40304 Rbpj Tbc1d1 Gm42565 Klf3 Tmem156 Klhl5 Wdr19 Rfc1 Lias Rpl9 Ugdh Smim14 Gm43552 ENSMUSG00000107195 Rhoh
Tmem33 Gm40314 Slc30a9 4930425K10Rik Gnpda2 Commd8 Nfxl1 Tec Slain2 ENSMUSG00000052154 Fryl Ociad1 Snora26 Dancr Gm43416 Fip1l1 Srd5a3 Tmem165 Exoc1 Cep135 Ppat Paics Srp72 ENSMUSG00000106783 Rest
Uba6 Ythdc1 Utp3 Grsf1 Mob1b Cox18 Ankrd17 Gm9958 Pf4 Rchy1 Thap6 Cdkl2 G3bp2 Uso1 Sdad1 Nup54 2010109A12Rik Ccni Mrpl1 Anxa3 Gm33370 Gm33100 Bmp2k Gm9484 Hnrnpd
Hnrnpdl Sec31a 5430416N02Rik ENSMUSG00000098711 ENSMUSG00000098793 Gm42690 Cops4 ENSMUSG00000087786 Mrps18c Helq Gm43511 Wdfy3 ENSMUSG00000106492 Zfp951 Abcg3 ENSMUSG00000106438 Gm10359 Dr1 Pigg Gm43081 Atp5me ENSMUSG00000118523 Tmem175 Gak Idua
Fgfrl1 ENSMUSG00000072762 A430073D23Rik Gtpbp6 Zfp605 Chfr Golga3 ENSMUSG00000086247 Pgam5 Fbrsl1 Gm42596 Ddx51 Noc4l Ep400 Gm15559 Pus1 Tfip11 Srrd Hps4 Ccdc121rt3 Gm43246 Ficd Sart3 Iscu Gm43335
Coro1c Gm42797 Usp30 Alkbh2 Kctd10 Ube3b Fam222a Gltp Git2 Gm57857 Sppl3 Acads Mlec Rnf10 Cox6a1 ENSMUSG00000107288 Rplp0 Gcn1 Rab35 1110006O24Rik Bicdl1 Cit Prkab1 Suds3 ENSMUSG00000086047
Taok3 Rfc5 ENSMUSG00000086075 Fbxw8 Spring1 Rnft2 Rbm19 Ddx54 Rita1 Ptpn11 Rpl6 Gm26205 Acad12 Acad10 Brap Atxn2 Pheta1 ENSMUSG00000104719 Vps29 Rad9b Arpc3 Anapc7 Ift81 P2rx7 P2rx4
Kdm2b A930024E05Rik Orai1 ENSMUSG00000106555 Setd1b AI480526 Gm15747 Gm42907 Diablo Ccdc62 Vps37b ENSMUSG00000106261 Gm43661 Abcb9 Arl6ip4 Sbno1 ENSMUSG00000099144 Kmt5a Ddx55 Gtf2h3 Eif2b1 Atp6v0a2 Gm42838 Ncor2 Dhx37
Gm43752 Aacs Slc15a4 Gm43474 Sfswap ENSMUSG00000104873 Zfp11 Mrps17 Psph Cct6a Chchd2 Crcp Asl Rabgef1 Sbds Tyw1 Castor2 Gm15627 Rcc1l B230377A18Rik Gtf2ird2 Rfc2 Lat2 Eif4h Limk1
Bcl7b Baz1b Nsun5 Rhbdd2 Tmem120a Styxl1 Mdh2 Ssc4d Polr2j Lrwd1 Alkbh4 Orai2 Prkrip1 Ift22 Fis1 Plod3 Znhit1 Trim56 Ufsp1 Mir8116 Pop7 9130604C24Rik Gnb2 Epo ENSMUSG00000090873
Mospd3 ENSMUSG00000105408 Fbxo24 ENSMUSG00000029720 Lrch4 Nyap1 Spacdr Ppp1r35 Zkscan1 Zscan21 Zfp113 Cops6 Ap4m1 Mcm7 Lamtor4 Trappc14 6330418K02Rik Dnaaf5 ENSMUSG00000086873 Cox19 C130050O18Rik Gm42424 Micall2 Ints1 Mafk
Psmg3 Gm26938 ENSMUSG00000087248 Mad1l1 Mrm2 Nudt1 Snx8 Lfng Gm43703 Iqce Brat1 Card11 ENSMUSG00000093344 Ap5z1 Wipi2 Fbxl18 Actb Rnf216 Spdye4b Rbak Zfp12 Zfp316 BC030343 Ints15 Gm42501
Zdhhc4 ENSMUSG00000089889 Kdelr2 Gm20635 Daglb Rac1 Usp42 ENSMUSG00000097287 Eif2ak1 Aimp2 ENSMUSG00000079109 Ccz1 ENSMUSG00000093856 Tecpr1 Gm43267 Arpc1a Arpc1b Pdap1 Bud31 Atp5mf Zkscan14 Zkscan5 Zfp655 Rpl21 Gtf3a
Mtif3 D5Ertd605e Pan3 Pomp 2210417A02Rik Uspl1 Mm2pr Alox5ap Hsph1 N4bp2l2 ENSMUSG00000097321 Rfc3 ENSMUSG00000106734 Bet1 Pon3 Pon2 Sem1 C1galt1 Rpa3 Umad1 Gm45062 Glcci1 Phf14 Tmem106b Tes
Gm15473 Capza2 Lsm8 ENSMUSG00000106874 Wasl Pot1a Zfp800 Gcc1 Snd1 Rbm28 Hilpda Gm17172 Calu Atp6v1f Irf5 Tnpo3 Ahcyl2 Ube2h 1700095J07Rik Zc3hc1 Tmem209 Ssmem1 Cep41 Copg2 ENSMUSG00000085321
Plxna4os1 Chchd3 Exoc4 Gm1401 Akr1b10 Bpgm Cyren Cnot4 Stmp1 Mtpn Trim24 Zc3hav1 Ift56 Ubn2 Slc37a3 Rab19 Mkrn1 Gm10244 Adck2 Mrps33 Ssbp1 Clec5a Ephb6 Zyx Tpk1
Pdia4 Zfp398 Lrrc61 Gimap6 Malsu1 Ccdc126 Fam221a Spmip4 Hnrnpa2b1 Cbx3 Snx10 Skap2 Gm44077 Hoxa1 Hotairm1 ENSMUSG00000098537 ENSMUSG00000099068 Hoxa4 Tax1bp1 Gm43966 ENSMUSG00000108060 Chn2 Prr15 9130019P16Rik Gars1
Lsm5 Avl9 Kbtbd2 ENSMUSG00000108080 Nt5c3 Vmn1r4 Herc6 Abcg2 Tigd2 Smarcad1 Mad2l1 Serbp1 Krcc1 Mir8112 Gm1070 Rnf103 Chmp3 ENSMUSG00000107406 Kdm3a Mrpl35 Immt Gm44771 Usp39 0610030E20Rik Rnf181
Vamp8 Ggcx Capg Tgoln1 Pole4 Gm17034 Hk2 Loxl3 Dok1 Pcgf1 ENSMUSG00000079511 Ccdc142 Mrpl53 ENSMUSG00000087578 Mogs Ino80b Bola3 Tet3 Dguok Stambp Tex261 Nagk Spr Cct7 Pradc1
Nat8f4 Tprkb Nat8f1 Snrpg C87436 Pcbp1 1600020E01Rik Snrnp27 Gmcl1 Gm44036 Aak1 2610306M01Rik Gfpt1 Arhgap25 Aplf E230015B07Rik Rab43 Isy1 Cnbp ENSMUSG00000107798 Copg1 Rab7 Eefsec ENSMUSG00000107561 Ruvbl1
Sec61a1 Gm44430 Abtb1 Xpc Lsm3 Gm45217 Slc6a6 Ccdc174 Gm44712 Nr2c2 Mrps25 Rbsn Slc25a26 Kbtbd8 ENSMUSG00000085413 Eogt Gm44065 Tmf1 Gm20705 Gm20696 Eif4e3 ENSMUSG00000107558 Shq1 Trnt1 Setmar
Arl8b Rad18 Thumpd3 Gm43868 Setd5 Gt(ROSA)26Sor Mtmr14 Brpf1 Gm43935 Ogg1 Gm15492 Tada3 Arpc4 Jagn1 Emc3 Fancd2 Brk1 Sec13 Hrh1 Atg7 Vgll4 Tamm41 Mkrn2 Raf1 ENSMUSG00000107994
Rpl32 Snora7a Efcab12 Mbd4 Ift122 Tmcc1 ENSMUSG00000092625 Zfp422 Zfp239 Hnrnpf ENSMUSG00000042087 Gm43863 Csgalnact2 Bms1 Dcp1b Adipor2 Fbxl14 Rad52 ENSMUSG00000097831 Wnk1 Kdm5a Il17ra Hdhd5 Atp6v1e1 Bcl2l13
Gm44260 Bid Pex26 Gm15856 Gm44148 M6pr Aicda Gm5112 Necap1 Lpcat3 Phb2 Emg1 Ptpn6 Gm20531 Grcc10 Rnu7 Spsb2 Cdca3 Usp5 Mlf2 Cops7a Zfp384 Ing4 Gm44597 Chd4
Mir7045 Nop2 Gapdh Mrpl51 Ncapd2 ENSMUSG00000030337 Tnfrsf1a Ndufa9 Akap3 Tigar Gm43635 Parp11 Foxm1 Rhno1 Itfg2 BC035044 Magohb Gm44958 Smim10l1 Gm43982 Borcs5 Crebl2 Gpr19 2810454H06Rik Ddx47
Atf7ip Gm44140 H2aj ENSMUSG00000105415 Wbp11 BC049715 Arhgdib Strap Dera Pyroxd1 ENSMUSG00000107802 Irag2 Etfrf1 Dnai7 ENSMUSG00000087277 Itpr2 Fgfr1op2 Ints13 Stk38l Mrps35 Klhl42 Ccdc91 ENSMUSG00000072660 Ergic2 4732416N19Rik
Ipo8 2610017A05Rik Caprin2 Sinhcaf Amn1 Myadm Tfpt Prpf31 Leng1 Gm15929 Tsen34 Mboat7 Pira12 ENSMUSG00000108712 Leng8 D030047H15Rik Ppp1r12c Gm15873 Hspbp1 Rpl28 Ube2s Zfp628 Nat14 Zfp579 Zfp524
Fiz1 Gm44973 Zfp865 Zfp580 U2af2 Gm45133 Epn1 Zfp787 Gm45841 Gm36371 Gm45069 Zfp583 Zfp28 Gm16306 Smim17 Zfp954 Gm44697 Zfp418 Zfp772 ENSMUSG00000098900 ENSMUSG00000110105 Clcn4 Mir5620 Zik1 Zfp606
Zscan18 Zfp110 Rps5 Zfp324 Zfp446 Zbtb45 Chmp2a Ube2m Nop53 ENSMUSG00000093249 Napa Kptn Meis3 Dhx34 C5ar1 Inafm1 Ccdc9 Ap2s1 Slc1a5 Prkd2 Calm3 ENSMUSG00000108807 Ccdc61 Sympk Foxa3
Dmwd Fbxo46 Qpctl Snrpd2 Eml2 Mir330 Opa3 Gm44698 Ercc1 Polr1g Trappc6a Bloc1s3 Clasrp Relb Clptm1 Tomm40 Lncob1 Nectin2 Gm16174 Bcl3 Zfp180 Zfp235 Zfp114 Zfp111 Zfp109
Zfp108 Zfp93 Zfp61 Zfp94 Tescl Smg9 Plaur Irgq Gm53033 Phldb3 Gm4598 Rps19 Arhgef1 Atp1a3 Pou2f2 Gsk3a Megf8 Lipe 4732471J01Rik Bckdha Exosc5 Ccdc97 Hnrnpul1 Egln2 Rab4b
Snrpa Actmap Itpkc Coq8b Shkbp1 Sertad1 Pld3 2310022A10Rik Akt2 Zfp607b Zfp60 Zfp59 Zfp607a Zfp974 Zfp780b Zfp850 Psmc4 Fbl ENSMUSG00000109015 Supt5 Rps16 ENSMUSG00000077711 Plekhg2 Zfp36 Gm44710
Paf1 Med29 Gmfg Nccrp1 Mrps12 Sars2 Sirt2 Nfkbib Actn4 Map4k1 Eif3k Fam98c ENSMUSG00000099098 Psmd8 Catsperg1 Kcnk6 Yif1b Dpf1 Zfp84 Zfp790 Zfp940 Gm26554 Zfp420 Zfp27 Mir7668
Zfp383 Zfp568 Zfp14 Zfp146 Gm5113 Cox7a1 Capns1 1700020L13Rik Wdr62 Alkbh6 E130208F15Rik Hcst Proser3 Mir9769 Lin37 Psenen U2af1l4 Gm49396 Kmt2b Mir3569 Cox6b1 Rbm42 Fxyd5 Mir7050 Hpn
Gramd1a ENSMUSG00000104113 Uba2 Gpi1 Garre1 Pepd ENSMUSG00000093153 Cebpa Gm45091 Cep89 Faap24 Nudt19 ENSMUSG00000097509 Dpy19l3 Ccne1 1600014C10Rik Zfp939 ENSMUSG00000046372 Zfp619 AI987944 Gm17102 AW146154 Gm20449 2610021A01Rik Zfp141
Zfp715 Etfb Etfbl Cd33 Zfp175 Gm44818 Zfp719 Siglece 2310002F09Rik 1700028J19Rik 2410002F23Rik Gm28496 Josd2 Nr1h2 Vrk3 Zfp473 Atf5 ENSMUSG00000074141 Nup62 Akt1s1 Mir707 Pnkp Med25 Fuz Ap2a1
Scaf1 Nosip Prrg2 Rps11 Rpl13a Gm45713 Flt3l Cd37 Gys1 Ruvbl2 Nucb1 Plekha4 Ppp1r15a Bcat2 Dbp Sphk2 Rpl18 ENSMUSG00000003271 ENSMUSG00000109602 Grwd1 ENSMUSG00000110020 Tmem143 Syngr4 Odad1 Gm45442
Saal1 Gtf2h1 Hps5 Ldha Tsg101 Spty2d1 Gm32031 Zdhhc13 E2f8 Gm2788 Prmt3 Fancf Gas2 Tubgcp5 Nipa2 ENSMUSG00000087178 Herc2 Gm34121 Mkrn3 Klf13 Mtmr10 Gm45212 Mphosph10 Mcee Tm2d3
Selenos Gm45081 Mef2a Lrrc28 Gm44686 Chaserr ENSMUSG00000087896 Mrps11 Mrpl46 Det1 ENSMUSG00000108791 Abhd2 ENSMUSG00000108387 Fanci Polg ENSMUSG00000108599 Ticrr Pex11a Wdr93 Ap3s2 ENSMUSG00000097699 Sema4b Gm45206 Cib1 Gdpgp1
Ngrn Vps33b Rccd1 Fes Gm44851 Blm Iqgap1 Wdr73 Sec11a Rps17 2900076A07Rik Whamm Ramac 3110040N11Rik Gm45845 Gm45016 Tm6sf1 Gm45014 Efl1 Saxo2 Il16 ENSMUSG00000085080 Tlnrd1 Ctsc Hikeshi
Eed E230029C05Rik Gm44861 Picalm 2310010J17Rik Ccdc83 Crebzf Tmem126a Gm44907 Tmem126b Ccdc90b Ankrd42 Gm37008 Ddias Usp35 Kctd21 Alg8 Ints4 Rsf1 Aamdc Clns1a Rsf1os2 Uvrag Gm45185 Gdpd5
Rps3 Snord15a Arrb1 Slco2b1 ENSMUSG00000053360 Rnf169 Pold3 Ppme1 C2cd3 Coa4 Mrpl48 Rab6a Gm44545 ENSMUSG00000109171 Fchsd2 Arap1 ENSMUSG00000110239 Inppl1 Anapc15 Lamtor1 Tomt Lrrc51 Xntrpc Rnf121 Xndc1
Rhog Trim21 Trim68 ENSMUSG00000052749 Trim30c Trim30a Trim30d Smpd1 Arfip2 ENSMUSG00000089847 Gm45799 Rrp8 Ilk Taf10 Eif3f Rpl27a Snora3 Tmem9b 4930431P19Rik Tmem41b Ipo7 Sbf2 Ampd3 B430319F04Rik Ctr9
Mical2 Gm45355 Copb1 Psma1 Snord14a Rps13 Gm44777 Pik3c2a ENSMUSG00000108461 Arl6ip1 Gm45155 Itpripl2 Coq7 Gde1 Ccp110 Vps35l ENSMUSG00000108979 Knop1 Iqck Thumpd1 Rexo5 Eri2 Lyrm1 Dcun1d3 Mettl9
ENSMUSG00000053358 Igsf6 Cog7 Gm44987 Ubfd1 Ears2 Dctn5 Palb2 Tnrc6a Lcmt1 Kdm8 Nsmce1 Katnip Gtf3c1 Xpo6 Rabep2 Sh2b1 Tufm Atxn2l Eif3c Gm25579 Cln3 Apobr Il27 Nupr1
Sgf29 2510046G10Rik Bola2 Slx1b Coro1a Ypel3 ENSMUSG00000055323 Ppp4c Tlcd3b Ino80e Hirip3 Taok2 Tmem219 Kctd13 Cdipt Cdiptos Kif22 ENSMUSG00000064429 AI467606 Spn Cd2bp2 Mylpf Tbc1d10b Zfp553 Itgal
Zfp768 Zfp747 Zfp747l1 Zfp764 Zfp688 Prr14 Srcap 1700008J07Rik Phkg2 Gm28198 Rnf40 Cfap119 Zfp629 Fbxl19 Orai3 Stx4a Zfp668 Zfp646 Gm21974 Vkorc1 Kat8 Prss36 Fus Gm44850 Armc5
Zfp696 Rusf1 Sec23ip Gm44672 Wdr11 Ate1 Nsmce4a 2310057M21Rik Bub3 Oat Fam53b Abraxas2 Gm15718 Edrf1 Uros Bccip Mki67 Lrrc27 Stk32c Gm45328 Cfap46 Spef1l Zfp511 Tubgcp2 Bet1l
Ric8a Gm45785 Sirt3 Psmd13 Pgghg Ifitm2 Gm45717 Ifitm3 Rnh1 Hras Lrrc56 Rassf7 Phrf1 Tmem80 Deaf1 Pidd1 Rplp2 Pnpla2 Chid1 Tollip Mob2 Ctsd Tnni2 Lsp1 Mrpl23
Tspan32os Tssc4 Cars1 ENSMUSG00000086828 Tnfrsf26 E230032D23Rik Nadsyn1 Dhcr7 Fadd LTO1 Bc1 Tpcn2 Arhgef18 Xab2 Pet100 Stxbp2 Trappc5 Gm45231 Map2k7 Gm49320 Snapc2 Ccl25 Elavl1 Zfp958 Gm7461
Gm6410 Shcbp1 Arglu1 Mir7654 Lig4 Rab20 ENSMUSG00000096957 Naxd Cars2 Ing1 Ankrd10 Mir7238 Arhgef7 Tubgcp3 4931415C17Rik Cul4a Pcid2 Cdc16 Champ1 Erich1 ENSMUSG00000074461 Mcph1 Agpat5 Xkr5 Gm10060
Gm21769 Atp7b Alg11 Vps36 Slc25a15 1810012K16Rik Mrps31 Gm45453 Smim19 Slc20a2 Ikbkb Ank1 Gins4 Golga7 Gm45412 Letm2 ENSMUSG00000043794 Lsm1 Bag4 Pomk Fnta Rnf170 Hook3 Gm45692 Thap1
Zfp703 Erlin2 Plpbp ENSMUSG00000091154 Brf2 Eif4ebp1 Tti2 Snord13 Mak16 Ppp2cb Ubxn8 Gtf2e2 ENSMUSG00000049476 Rbpms Saraf Gm29243 Tnks ENSMUSG00000054247 Eri1 AI429214 Tusc3 Fgf20 Micu3 Mir7666 Gm16192
Pcm1 Frg1 Cyp4v3 Ufsp2 Cfap96 Cfap97 Slc25a4 Acsl1 Cenpu Casp3 Primpol Irf2 Gm16675 Rwdd4a Trappc11 Cdkn2aip E030037K01Rik Dctd Aga Spcs3 Fbxo8 Cep44 Hmgb2 Hpf1 Cbr4
Msmo1 Tmem192 Gm45242 Tma16 Naf1 Nat2 Zfp930 Zfp781a ENSMUSG00000110514 Gm10033 Zfp868 Zfp869 Atp13a1 Zfp866 Gmip Ndufa13 Tssk6 Gatad2a Sugp1 Mau2 Borcs8 Rfxank ENSMUSG00000079033 Slc25a42 Homer3
Upf1 Uba52 Kxd1 Isyna1 Ssbp4 Gm45546 Lsm4 ENSMUSG00000080058 Mpv17l2 Ifi30 ENSMUSG00000110575 Pik3r2 ENSMUSG00000100691 Mast3 Arrdc2 Ccdc124 Rpl18a Map1s Myo9b Haus8 Use1 Ocel1 Nr2f6 Babam1 Dda1
Mvb12a Colgalt1 Mir6769b Jak3 Zfp709 Zfp882 Zfp617 Zfp961 Tpm4 Rab8a Gm16091 Fam32a Ap1m1 Eps15l1 Gm45779 Cherp Med26 Tmem38a Smim7 Large1 Tom1 Gm45822 Mcm5 Arhgap10 ENSMUSG00000097882
Prmt9 Tmem184c 1700092C02Rik Otud4 Smarca5 Usp38 Il15 Noazfp Tbc1d9 ENSMUSG00000074228 Elmod2 Ndufb7 Tecr Dnajb1 Ddx39a Mir1668 Adgre5 Asf1b Gm10644 Prkaca Mir8111 Rfx1 C330011M18Rik Dcaf15 Gm26887
Mir27a Mir24-2 Mir23a Gm26532 Mir3074-2 Zswim4 D8Ertd738e Mri1 Yju2b Gm50464 Gadd45gip1 Rad23a Farsa Trir Fbxw9 A230103J11Rik Dhps Wdr83 Wdr83os Man2b1 Orc6 Dnaja2 Itfg1 Phkb Lonp2
N4bp1 ENSMUSG00000098434 Tent4b Snx20 Nod2 Chd9 Gm45640 Aktip Nudt21 Ogfod1 Bbs2 Nup93 Nlrc5 ENSMUSG00000097194 Cpne2 Psme3ip1 Rspry1 Polr2c Katnb1 Usb1 Zfp319 Cfap20 Csnk2a2 Gins3 Setd6
Cnot1 Tk2 Cmtm3 Ciao2b Cbfb ENSMUSG00000064494 Matcap1 ENSMUSG00000110611 E2f4 Tmem208 Fbxl9 Thap11 Edc4 Pskh1 Slc12a4 Nfatc3 Pla2g15 Slc7a6 Slc7a6os Prmt7 Smpd3 ENSMUSG00000054069 Utp4 Chtf8 Derpc
Sntb2 Pdf Cog8 Nip7 Terf2 Mir7075 Nfat5 Wwp2 Psmd7 Txnl4b Dhx38 Dhodh Ist1 Cmtr2 Vac14 Cog4 Sf3b3 Ddx19a Ddx19b Exosc6 Pdpr ENSMUSG00000084808 Mlkl Mir1957b Zfp1
Cfdp1 Gabarapl2 Adat1 Kars1 Terf2ip Mon1b Nudt7 Wwox Dynlrb2 Cmc2 Cenpn Atmin 1700030J22Rik Sdr42e1 Hsbp1 Mlycd Dnaaf1 Hsdl1 Taf1c Meak7 Cotl1 Zdhhc7 A130014A01Rik Gm38379 Gse1
Mir7687 1700016A09Rik Cox4i1 Emc8 Gm27021 Map1lc3b Klhdc4 ENSMUSG00000077421 Zc3h18 Rnf166 Ctu2 Piezo1 Cdt1 Trappc2l Galns Gm45894 Ankrd11 2810013P06Rik Spg7 Rpl13 ENSMUSG00000064450 Chmp1a Spata33 Cdk10 Vps9d1
Zfp276 Tcf25 Ccsap Abcb10 Taf5l Cog2 Arv1 Ttc13 Fsaf1 Gnpat Egln1 Tsnax Disc1 Gm16237 Map10 Coa6 Gm45805 Gm26397 Tomm20 Rbm34 Nrp1 Mir1903 Itgb1 Zfp1006 Cwf19l2
Msantd4 Dcun1d5 Dync2h1 Birc3 Jrkl Ccdc82 Maml2 Mtmr2 Cep57 Fam76b Sesn3 Cwc15 Kdm4d Mre11a Ankrd49 Panx1 Med17 Bkgd Cep295 Slc36a4 Chordc1 Zfp558 Zfp317 Zfp560 ENSMUSG00000110910
Zfp26 Zfp426 Zfp266 Zfp846 Fbxl12os Gm48069 Fbxl12 Ubl5 Pin1 Ppan Eif3g Dnmt1 Icam1 Fdx2 Gm49373 Raver1 ENSMUSG00000086016 ENSMUSG00000111497 Tyk2 Cdc37 Pde4a Keap1 Kri1 AB124611 Yipf2
Timm29 Smarca4 Swsap1 Prkcsh Odad3 Zfp653 Gm16845 Gm49318 Ecsit Elof1 ENSMUSG00000111856 Zfp809 Rp9 Bbs9 Herpud2 Gm29642 Septin7 Vps26b Ncapd3 Gm48796 Snx19 ENSMUSG00000111109 Aplp2 Nfrkb Fli1
St3gal4 4930581F22Rik Dcps Tirap Srpra Foxred1 Rpusd4 Sir2l1 Ddx25 Pus3 Hyls1 Pate2 Stt3a Gm26787 Ccdc15 Msantd2 Tbrg1 Zfp202 Gramd1b Hspa8 ENSMUSG00000111167 Tbcel Arhgef12 Oaf Nlrx1
Hinfp Hmbs Vps11 Hyou1 ENSMUSG00000111088 Slc37a4 Rps25 Trappc4 Ddx6 Gm3953 Arcn1 Ift46 Ube4a Mpzl3 Gm48840 Mir7086 Cep164 Pcsk7 Rnf214 A830035O19Rik Pafah1b2 Zpr1 Bud13 Nxpe1-ps Gm5617
Rbm7 Usp28 Ttc12 Pts Gm47077 Sdhd Timm8b Pih1d2 Nkapd1 Fdxacb1 Cfap68 Ppp2r1b Fdx1 Ddx10 4930550C14Rik Npat Atm Cul5 Gm16124 Idh3a Psma4 AY074887 Fbxo22 Etfa Gm23407
Scaper Gm7435 Hmg20a Peak1 Snx33 Imp3 Snupn Neil1 Commd4 Prmt2ip Ppcdc Cox5a Fam219b ENSMUSG00000097445 Scamp2 Ulk3 Edc3 Clk3 Arid3b Ubl7 Islr2 Pml Stoml1 Adpgk Bbs4
Arih1 Hexa Myo9a Senp8 Lrrc49 Uaca ENSMUSG00000111147 Gm19208 Rplp1 Kif23 Paqr5 Fem1b Cln6 Calml4 Map2k5 Aagab Iqch Snapc5 Gm48855 Map2k1 Rab11a Ints14 Hacd3 Dpp8 Pdcd7
Spg21 Plekho2 Trip4 Csnk1g1 Ppib Snx1 Ciao2a Usp3 Rab8b Rps27l Lactb Tpm1 Rora Bnip2 Gm28731 Gtf2a2 Ccnb2 Mindy2 Adam10 Polr2m Gm44503 Dnaaf4 ENSMUSG00000096559 Ccpg1 Pierce2
Pigb Pigbos1 Rab27a Rsl24d1 Atosa Arpp19 Mapk6 4933433G15Rik ENSMUSG00000109032 Fbxo9 Cilk1 ENSMUSG00000087052 Cgas Mto1 Gm17324 Eef1a1 Slc17a5 Cox7a2 Cdc50a 4930429F24Rik Hmgn3 Gm29054 Bckdhb Gm36278 Tent5a
Rwdd2a Pgm3 Cyb5r4 Cep162 Snx14 Bcl2a1b Gm29094 Ctsh Plscr1 Slc9a9 U2surp Gm28424 Atr 1700065D16Rik Atp1b3 ENSMUSG00000056418 ENSMUSG00000102097 Pxylp1 Nmnat3 Copb2 ENSMUSG00000051074 Mrps22 Cep70 Gm38327 Dbr1
Stag1 Msl2 Cep63 Anapc13 Trf Topbp1 Uba5 Acad11 Dnajc13 Gm37563 Mrpl3 Nudt16 Aste1 Nek11 Atp2c1 Pik3r4 Poc1a Rpl29 Acy1 Parp3 Rrp9 Tex264 Dcaf1 Rbm15b Hemk1
6430571L13Rik Tmem115 Nprl2 Cyb561d2 Tusc2 Hyal2 Gm9917 Hyal3 Naa80 ENSMUSG00000102324 Rbm5 Rbm6 Mon1a Traip Gm20661 Gmppb Apeh Dag1 Nicn1 Gpx1 Gm37401 Usp4 Klhdc8b Ccdc71 Usp19
Qars1 Qrich1 Impdh2 Mir425 Ndufaf3 ENSMUSG00000092915 ENSMUSG00000103103 Mir191 Dalrd3 Arih2 Slc25a20 Ip6k2 Celsr3 Uqcrc1 Shisa5 Trex1 Ccdc51 Tma7 Cdc25a Map4 Dhx30 Smarcc1 Elp6 Scap Ptpn23
Kif9 Klhl18 Setd2 Ccdc12 Gm42470 Prss43 Prss50 Lrrfip2 Pdcd6ip Clasp2 Ubp1 Cnot10 Cmtm6 Cmtm7 Stt3b Cmc1 Gm17399 Plcd1 Dlec1 Oxsr1 Xylb Acvr2b Wdr48 Gm2449 Gorasp1
Ttc21a Slc25a38 Rpsa Eif1b D830035M03Rik Rpl14 5830454E08Rik 1700020M21Rik Ulk4 ENSMUSG00000110863 Sec22c Ss18l2 Nktr Higd1a ENSMUSG00000111079 Ano10 Zfp445 Zfp105 1110059G10Rik Kif15 Sacm1l Lztfl1 Fyco1 Gm2774 ENSMUSG00000110834
Ppp2r3d Ccdc22 Gm36995 Wdr45 Gm45208 Tfe3 Gripap1 Slc35a2 Pqbp1 Timm17b Was Rbm3 Rbm3os Ebp Ftsj1 Rpgr Mid1ip1 1810030O07Rik Med14 Gm14634 Ndufb11 Rbm10 Uba1 Usp11 Uxt
A230072C01Rik Zfp182 Wdr44 Dock11 Slc25a5 Gm14541 Steep1 Upf3b Nkap Ndufa1 Rnf113a1 Cul4b Mcts1 Thoc2 Xiap Stag2 Sash3 Utp14a Slc25a14 Rbmx2 Enox2 Rap2c Hprt1 ENSMUSG00000087365 Mospd1
Rtl8a Rtl8b ENSMUSG00000058932 Fmr1 ENSMUSG00000098736 Ids Tmem185a Vma21 F8a Zfp275 Bcap31 Abcd1 Idh3g Ssr4 Naa10 Hcfc1 Irak1 Mir718 Mir5132 Rpl10 Lage3 ENSMUSG00000015290 Slc10a3 Ikbkg G6pdx
F8 Fundc2 Vbp1 Prkx Prrg1 Tab3 Gk Pola1 Zfx Eif2s3x Klhl15 Spin4 Amer1 Zc4h2 Las1l Msn Mir223hg Yipf6 Efnb1 Pja1 Igbp1 Pdzd11 Kif4 Snx12 Foxo4
Il2rg ENSMUSG00000092463 Med12 Nono Taf1 Ogt Cxcr3 Rps4x Rlim Abcb7 5530601H04Rik Pbdc1 Atp7a Pgk1 Cysltr1 ENSMUSG00000081395 2810403D21Rik Brwd3 Chm Cstf2 Timm8a1 Rpl36a Zmat1 Gprasp1 Armcx5
Morf4l2 Slc25a53 Tbc1d8b Rbm41 Prps1 Psmd10 Atg4a Nxt2 Tmem164 Alg13 Vcf2 Apex2 Maged2 Gnl3l Fam120c A230072E10Rik Ribc1 Smc1a Kdm5c Mageh1 9530051G07Rik Nbdy ENSMUSG00000109128 Sat1 Sms
Mbtps2 Rps6ka3 Bclaf3 Phka2 Rbbp7 Syap1 Ap1s2 Zrsr2 Siah1b Bmx Piga Fancb Mospd2 Gemin8 Tceanc Msl3 Hccs Gm15246 ENSMUSG00000086695 Kdm5d
